# X-linked mutilating palmoplantar keratoderma with periorificial keratotic plaques

Organism: Caenorhabditis elegans
Source: Alliance of Genome Resources disease annotations
Evidence codes: IEA electronic annotation

A mutilating palmoplantar keratoderma with periorificial keratotic plaques that has material basis in hemizygous mutation in the MBTPS2 gene on chromosome Xp22.12.

Associated genes (1):
- Y56A3A.2 (Membrane-bound transcription factor site-2 protease): implicated via orthology, IEA based on MBTPS2 (Hsa)

Identifier: DOID:0112012
Synonyms: OLMSX; PPKMX; X-linked Olmsted syndrome
Parent terms: is a X-linked recessive disease; is a mutilating palmoplantar keratoderma with periorificial keratotic plaques
